Organism: Escherichia coli K-12
Source: Gene Ontology annotations
Aspect: molecular function
Evidence codes: IBA biological aspect of ancestor; IDA direct assay; IEA electronic annotation; IMP mutant phenotype

Genes annotated directly (2):
- mhpE (4-hydroxy-2-oxovalerate aldolase): enables, IBA
- leuA: enables, IDA PMID:19064911; IMP PMID:4570778; IDA PMID:4829932; IEA; 1 more

GO term: 2-isopropylmalate synthase activity
Catalysis of the reaction: 3-methyl-2-oxobutanoate + acetyl-CoA + H2O = (2S)-2-isopropylmalate + CoA + H+.
Identifier: GO:0003852
Parent terms: is a acyltransferase activity, acyl groups converted into alkyl on transfer
